risc complex
Homo sapiens, Harmonizome dataset GO Cellular Component Annotations 2015

A ribonucleoprotein complex that contains members of the Argonaute family of proteins, small interfering RNAs (siRNAs) or microRNAs (miRNAs), and miRNA or siRNA-complementary mRNAs, in addition to a number of accessory factors. The RISC complex is involved in posttranscriptional repression of gene expression through downregulation of translation or induction of mRNA degradation. (Gene Ontology, GO_0016442)

Link: http://amigo.geneontology.org/amigo/term/GO:0016442
Set type: cellular component

Genes (11):
- AGO4 (argonaute RISC component 4)
- SND1 (staphylococcal nuclease and tudor domain containing 1)
- AGO1 (argonaute RISC component 1)
- DCP2 (decapping mRNA 2)
- EIF4E (eukaryotic translation initiation factor 4E)
- AGO2 (argonaute RISC catalytic component 2)
- DICER1 (dicer 1, ribonuclease III)
- LIMD1 (LIM domain containing 1)
- DDX6 (DEAD-box helicase 6)
- TARBP2 (TARBP2 subunit of RISC loading complex)
- AGO3 (argonaute RISC catalytic component 3)
